microRNA set: Head and neck cancer
Species: Homo sapiens
Database: miEAA, MNDR precursor

microRNAs (508):
hsa-mir-196a-1 hsa-mir-527 hsa-mir-1258 hsa-mir-140 hsa-mir-337 hsa-mir-550a-1 hsa-mir-9-3 hsa-mir-181d hsa-mir-210 hsa-mir-194-1 hsa-mir-383 hsa-mir-29c hsa-mir-345 hsa-mir-548c hsa-mir-101-1 hsa-mir-208a hsa-mir-300 hsa-mir-320e hsa-mir-646 hsa-mir-552 hsa-mir-215 hsa-mir-133a-1 hsa-mir-222 hsa-mir-744 hsa-mir-27a
hsa-mir-671 hsa-mir-30e hsa-mir-941-1 hsa-mir-648 hsa-mir-592 hsa-mir-132 hsa-mir-342 hsa-mir-224 hsa-mir-135a-2 hsa-mir-103a-1 hsa-mir-7-1 hsa-mir-663b hsa-mir-218-1 hsa-mir-1228 hsa-mir-378h hsa-mir-361 hsa-mir-103b-1 hsa-mir-1302-2 hsa-mir-501 hsa-mir-431 hsa-mir-105-1 hsa-mir-33b hsa-mir-146b hsa-mir-203a hsa-mir-138-1
hsa-mir-502 hsa-mir-520f hsa-mir-647 hsa-mir-375 hsa-mir-367 hsa-mir-596 hsa-mir-658 hsa-let-7f-1 hsa-mir-521-1 hsa-mir-199a-1 hsa-mir-1296 hsa-mir-642b hsa-mir-933 hsa-mir-520c hsa-mir-378e hsa-mir-1302-1 hsa-mir-133a-2 hsa-mir-151a hsa-mir-378g hsa-mir-199b hsa-mir-92b hsa-mir-320a hsa-mir-1233-2 hsa-let-7i hsa-mir-532
hsa-mir-941-4 hsa-mir-519b hsa-mir-1-2 hsa-mir-1245a hsa-mir-489 hsa-mir-32 hsa-mir-212 hsa-mir-223 hsa-mir-154 hsa-mir-95 hsa-mir-124-3 hsa-mir-182 hsa-mir-26b hsa-mir-3130-1 hsa-mir-106b hsa-mir-141 hsa-mir-379 hsa-mir-4306 hsa-mir-1181 hsa-mir-598 hsa-mir-376c hsa-mir-483 hsa-mir-22 hsa-mir-20a hsa-mir-324
hsa-mir-7-2 hsa-mir-124-2 hsa-mir-548a-3 hsa-mir-548b hsa-mir-1302-4 hsa-mir-513b hsa-mir-211 hsa-mir-149 hsa-mir-513a-2 hsa-mir-493 hsa-mir-330 hsa-mir-15b hsa-mir-146a hsa-mir-24-1 hsa-mir-517c hsa-mir-148b hsa-mir-186 hsa-mir-204 hsa-mir-1273c hsa-mir-487a hsa-mir-506 hsa-mir-508 hsa-mir-1303 hsa-mir-1207 hsa-mir-23b
hsa-mir-136 hsa-mir-31 hsa-mir-509-3 hsa-mir-200a hsa-mir-1245b hsa-mir-3179-3 hsa-mir-195 hsa-mir-30d hsa-mir-449a hsa-mir-605 hsa-mir-491 hsa-mir-1286 hsa-let-7a-1 hsa-mir-191 hsa-mir-27b hsa-mir-152 hsa-mir-1909 hsa-mir-497 hsa-mir-26a-1 hsa-mir-328 hsa-mir-378d-1 hsa-mir-26a-2 hsa-mir-519c hsa-mir-3186 hsa-mir-376a-1
hsa-mir-1256 hsa-mir-33a hsa-mir-485 hsa-mir-1-1 hsa-mir-1246 hsa-mir-301a hsa-mir-3151 hsa-mir-155 hsa-mir-30b hsa-mir-19a hsa-mir-503 hsa-mir-2861 hsa-let-7e hsa-mir-135b hsa-mir-1227 hsa-mir-142 hsa-let-7b hsa-mir-608 hsa-mir-659 hsa-mir-583 hsa-mir-1260a hsa-mir-766 hsa-mir-96 hsa-mir-2355 hsa-mir-490
hsa-mir-340 hsa-mir-1302-8 hsa-mir-512-1 hsa-mir-369 hsa-mir-1179 hsa-mir-550b-1 hsa-mir-377 hsa-mir-1299 hsa-mir-570 hsa-mir-628 hsa-mir-302a hsa-mir-3179-2 hsa-mir-524 hsa-mir-185 hsa-mir-522 hsa-mir-526a-2 hsa-mir-103a-2 hsa-mir-1290 hsa-mir-550a-2 hsa-mir-663a hsa-mir-642a hsa-mir-492 hsa-mir-523 hsa-mir-130a hsa-mir-371a
hsa-mir-874 hsa-mir-1471 hsa-mir-512-2 hsa-mir-143 hsa-mir-518a-1 hsa-mir-153-2 hsa-mir-668 hsa-mir-151b hsa-mir-629 hsa-mir-384 hsa-mir-424 hsa-mir-381 hsa-mir-298 hsa-mir-561 hsa-mir-30a hsa-mir-410 hsa-mir-577 hsa-mir-711 hsa-mir-320d-1 hsa-mir-299 hsa-mir-150 hsa-mir-323a hsa-mir-99b hsa-mir-487b hsa-mir-206
hsa-mir-329-1 hsa-mir-302f hsa-mir-515-1 hsa-mir-1323 hsa-mir-93 hsa-mir-1234 hsa-mir-500b hsa-mir-214 hsa-mir-199a-2 hsa-mir-148a hsa-mir-29b-1 hsa-mir-525 hsa-mir-548a-1 hsa-mir-105-2 hsa-mir-15a hsa-mir-103b-2 hsa-mir-519a-1 hsa-mir-941-3 hsa-mir-193b hsa-mir-363 hsa-mir-551a hsa-mir-518b hsa-mir-144 hsa-mir-378d-2 hsa-mir-1302-7
hsa-mir-450a-2 hsa-mir-518a-2 hsa-mir-372 hsa-mir-422a hsa-mir-373 hsa-mir-614 hsa-mir-3179-1 hsa-mir-329-2 hsa-mir-200c hsa-mir-520g hsa-mir-516a-1 hsa-mir-378b hsa-mir-655 hsa-mir-365b hsa-mir-376a-2 hsa-mir-564 hsa-mir-1233-1 hsa-mir-221 hsa-mir-944 hsa-mir-718 hsa-mir-569 hsa-mir-433 hsa-mir-18a hsa-mir-338 hsa-mir-346
hsa-mir-450b hsa-mir-1285-1 hsa-mir-217 hsa-mir-873 hsa-mir-190b hsa-mir-526b hsa-mir-938 hsa-mir-153-1 hsa-mir-488 hsa-mir-129-2 hsa-mir-593 hsa-mir-34c hsa-mir-922 hsa-mir-378f hsa-let-7a-2 hsa-mir-516b-2 hsa-mir-616 hsa-mir-374a hsa-mir-517a hsa-mir-145 hsa-mir-98 hsa-mir-183 hsa-mir-495 hsa-mir-202 hsa-mir-520b
hsa-mir-125a hsa-mir-411 hsa-mir-326 hsa-mir-370 hsa-mir-1285-2 hsa-mir-3163 hsa-mir-519e hsa-mir-518c hsa-let-7f-2 hsa-mir-124-1 hsa-mir-1302-3 hsa-mir-499a hsa-mir-509-1 hsa-mir-130b hsa-mir-23a hsa-mir-599 hsa-mir-451b hsa-mir-1469 hsa-mir-19b-2 hsa-mir-128-2 hsa-mir-218-2 hsa-mir-521-2 hsa-mir-3148 hsa-mir-193a hsa-mir-484
hsa-mir-137 hsa-mir-622 hsa-mir-9-1 hsa-mir-625 hsa-mir-196a-2 hsa-mir-3940 hsa-mir-637 hsa-mir-2110 hsa-let-7g hsa-mir-147b hsa-mir-9-2 hsa-mir-542 hsa-mir-409 hsa-mir-7-3 hsa-mir-1827 hsa-let-7d hsa-mir-296 hsa-mir-520a hsa-mir-652 hsa-mir-1271 hsa-mir-325 hsa-mir-216b hsa-mir-519a-2 hsa-mir-196b hsa-mir-661
hsa-mir-200b hsa-mir-513a-1 hsa-mir-450a-1 hsa-mir-425 hsa-mir-603 hsa-mir-498 hsa-mir-632 hsa-mir-1202 hsa-mir-101-2 hsa-mir-1915 hsa-mir-591 hsa-mir-1229 hsa-mir-181c hsa-mir-335 hsa-mir-1249 hsa-mir-452 hsa-mir-374b hsa-mir-181a-2 hsa-mir-499b hsa-mir-507 hsa-mir-17 hsa-mir-449c hsa-mir-125b-2 hsa-mir-504 hsa-mir-122
hsa-mir-378a hsa-mir-187 hsa-mir-601 hsa-mir-99a hsa-mir-454 hsa-mir-1301 hsa-mir-660 hsa-mir-571 hsa-mir-885 hsa-mir-520d hsa-mir-302e hsa-let-7c hsa-mir-205 hsa-mir-320d-2 hsa-mir-510 hsa-mir-574 hsa-mir-125b-1 hsa-mir-376b hsa-mir-584 hsa-mir-92a-1 hsa-mir-621 hsa-mir-557 hsa-mir-602 hsa-mir-378c hsa-mir-106a
hsa-mir-24-2 hsa-mir-34a hsa-mir-595 hsa-mir-509-2 hsa-mir-760 hsa-mir-4257 hsa-mir-30c-1 hsa-mir-18b hsa-mir-539 hsa-mir-550a-3 hsa-mir-1322 hsa-mir-147a hsa-mir-302d hsa-mir-1266 hsa-mir-3196 hsa-mir-362 hsa-mir-320c-1 hsa-mir-615 hsa-mir-139 hsa-mir-1302-5 hsa-mir-526a-1 hsa-mir-100 hsa-mir-25 hsa-mir-640 hsa-mir-675
hsa-mir-518f hsa-mir-500a hsa-mir-1231 hsa-mir-21 hsa-mir-323b hsa-mir-29b-2 hsa-mir-518e hsa-mir-181b-2 hsa-mir-1224 hsa-mir-1183 hsa-mir-128-1 hsa-mir-455 hsa-mir-448 hsa-mir-708 hsa-mir-181a-1 hsa-mir-10a hsa-mir-382 hsa-mir-190a hsa-mir-301b hsa-mir-129-1 hsa-mir-181b-1 hsa-mir-29a hsa-mir-16-2 hsa-mir-544b hsa-mir-188
hsa-mir-548a-2 hsa-mir-514a-2 hsa-mir-494 hsa-mir-513c hsa-mir-516a-2 hsa-mir-339 hsa-mir-449b hsa-mir-3130-2 hsa-mir-610 hsa-mir-34b hsa-mir-505 hsa-mir-320b-1 hsa-mir-1293 hsa-mir-758 hsa-mir-942 hsa-mir-612 hsa-mir-192 hsa-mir-135a-1 hsa-mir-423 hsa-mir-138-2 hsa-mir-302b hsa-mir-208b hsa-mir-216a hsa-mir-590 hsa-mir-20b
hsa-mir-365a hsa-mir-514a-1 hsa-mir-519d hsa-mir-198 hsa-mir-378i hsa-mir-194-2 hsa-mir-1297 hsa-mir-544a hsa-mir-432 hsa-mir-767 hsa-mir-516b-1 hsa-mir-197 hsa-mir-548d-2 hsa-mir-92a-2 hsa-mir-1305 hsa-mir-302c hsa-mir-127 hsa-mir-126 hsa-mir-28 hsa-mir-19b-1 hsa-mir-331 hsa-let-7a-3 hsa-mir-624 hsa-mir-320b-2 hsa-mir-520e
hsa-mir-1302-6 hsa-mir-30c-2 hsa-mir-16-1 hsa-mir-515-2 hsa-mir-548d-1 hsa-mir-550b-2 hsa-mir-514a-3 hsa-mir-320c-2
